Organism: Mus musculus
Source: Gene Ontology annotations
Aspect: biological process
Evidence codes: IMP mutant phenotype

Genes annotated directly (5):
- Foxe3 (forkhead box E3): involved in, IMP PMID:17064680
- Jag1 (jagged 1): acts upstream of or within, IMP PMID:23676271
- Notch2 (notch 2): acts upstream of or within, IMP PMID:23676271
- Tsku (tsukushi, small leucine rich proteoglycan): acts upstream of or within, IMP PMID:21856951
- Vhl (von Hippel-Lindau tumor suppressor): acts upstream of or within, IMP PMID:22627278

GO term: ciliary body morphogenesis
The process in which the ciliary body generated and organized. The ciliary body is the circumferential tissue inside the eye composed of the ciliary muscle and ciliary processes.
Identifier: GO:0061073
Parent terms: is a anatomical structure morphogenesis; part of camera-type eye morphogenesis
